GO term: membrane repolarization during atrial cardiac muscle cell action potential
Species: Sus scrofa
Database: Gene Ontology annotations
Description: The process in which ions are transported across a membrane such that the atrial cardiomyocyte membrane potential changes in the direction from the positive membrane potential at the peak of the action potential towards the negative resting potential.
Identifier: GO:0098914
Parent terms: is a membrane repolarization during cardiac muscle cell action potential; is a atrial cardiac muscle cell membrane repolarization; part of atrial cardiac muscle cell action potential
Aspect: biological process
Evidence codes: IEA electronic annotation

Genes annotated directly (2):
- KCNJ5 (potassium inwardly rectifying channel subfamily J member 5): involved in, IEA
- KCNQ1 (potassium voltage-gated channel subfamily Q member 1): involved in, IEA
